GCUACAU
Mus musculus, miEAA, miRBase Seed family mature

microRNAs (3):
mmu-miR-1928, mmu-miR-221-3p, mmu-miR-222-3p
